Organism: Homo sapiens
Source: DGIdb

Targets (4):
- GMNN (geminin DNA replication inhibitor): DTC
- IDH1 (isocitrate dehydrogenase (NADP(+)) 1): DTC
- NFE2L2 (NFE2 like bZIP transcription factor 2): DTC
- PAX8 (paired box 8): DTC

Compound: GNF-PF-108
